microRNA set: GGAGUGU
Species: Homo sapiens
Database: miEAA, miRBase Seed family mature

microRNAs (1):
- hsa-miR-122-5p
